# ZNF268 (zinc finger protein 268)

Organism: Homo sapiens
Source: ChEA3 tissue library, fibroblast
Content: genes co-expressed with the factor in samples of this tissue

Co-expressed genes (300):
SULT1A1, EFR3B, RP5-994D16.11, MTHFD2P1, LRRC37A, TRIM72, BCDIN3D, C16orf54, DPP6, ZNF578, PGBD4, SCUBE1, PPM1N, FBXL17, DCUN1D3, TIMM50, MARVELD3, HMGN1P14, LLNLF-187D8.1, ZNF333, CNKSR2, GPR35, CFAP157, U2AF1L4, MIA2,
DNASE1, ZSWIM1, PPIL6, CELF4, PCDHB1, TRIM41, RP11-93O17.2, KIAA1210, SPATA4, USF1, ZNF652, ZNF397, PTGIR, PCDH17, CNR2, STRIP2, RHD, RSRC1, ARID3A, AMER3, GPLD1, CD226, RP11-113I24.1, PDE11A, FGF8,
KLHL30, BTBD7P1, GPR85, HIF3A, SLITRK4, EMX2, GDPGP1, ZDHHC15, ELAVL3, RAB12, RP11-334E6.2, LANCL3, MPZL3, GRM3, FMR1, CACNA1A, KCNJ3, FGF18, SLC25A48, TNFRSF25, STK31, RP11-43P5.1, RP11-473P24.2, ADNP, DAW1,
TIPE1, SPATA17, ERBB3, HAUS5, SLC26A4, TOX4, KCNMB1, ANKRD13D, MYOG, FAM184B, SUZ12P1, SYT14, UBTFL9, RP11-451G4.2, PCDH9, LRRC4C, CCR4, LMO3, RP11-503N18.5, CD3G, RPS3AP46, MS4A2, LTB4R, PER2, ERCC4,
TNFRSF13C, SDC3, SERAC1, ZNF320, GPATCH2, RSKR, ZNF66, AC000367.1, CCNC, MOGAT3, PRCP, SHOX, GRIN2A, HNRNPA1P54, METTL16, MDGA2, CDKL1, EYA1, ZNF70, SFI1, ARHGEF26, IL5RA, MON1B, XKR4, LIPH,
ZNF280B, LYPD4, KXD1, RP11-44M6.3, TIAL1, ZNF100, ZNF527, SHROOM1, EMP2, TTC39C, H2BC26, ZNF891, PIGX, PPARA, SLC29A4, RBFOX3, ZBTB20, GCM1, GJD2, PAK3, CACNA1E, FGF12, VAMP2, PLD5, PDGFA,
ADH6, RPGRIP1, C10orf67, ITGAX, BPNT1, ICA1L, RNASEH2B, CADPS, RGS9, NEUROD1, HTATSF1P1, DAAM1, WNT3, KCNJ15, STARD9, RAD52, ACSF3, ZNF26, PCNX2, SRCIN1, ALG14, STAG2, AC091493.1, FAM110B, HDHD3,
FBXO48, PAX5, RBM22P2, TRPM4, AC083899.1, NOG, DR1, CTD-2369P2.10, NIFKP4, SLC3A1, MIX23, RAD51C, KLLN, HOMER2, FFAR2, FADS3, HNRNPA1P40, ZNF546, CACNA1D, CELF5, SRGAP2B, SENP2, ZC2HC1C, PTAFR, NMD3,
RNF122, RP1-34L19.1, SLITRK5, AC073055.2, POU2F3, BTBD9, HINT3, MYH7B, MRPS23, COMMD4, CHST5, CD47, RP11-354K4.1, ANKS1B, LGI1, ELAPOR1, OPRK1, EFCAB11, MS4A10, ABC7-42418200C9.1, RP11-38O23.4, NOX4, SAMD12, CADM2, RREB1,
DENND4A, CAMK2B, CCDC180, RRN3P3, PIAS2, ZNF506, SIX3, SLC35F1, PAX1, GPALPP1, ZNF414, PRRT2, TNIP3, COL19A1, ZNG1E, ZNF570, MIGA1, MAFF, HLA-DQA1, CASZ1, KLHL33, RP4-569D19.5, FILIP1, ITPRIPL1, KAT8,
TRIM38, TTC7B, CTD-2062F14.2, SP110, CCNDBP1, RP11-111M22.2, GABBR2, RUNX3, MMACHC, SCYL3, CYCSP35, RAB2B, FAM234B, SPINT2, FCGR2A, CRPPA, CARD8, NPAS3, BTN3A2, HOOK2, CSMD1, DOK2, ANKS4B, ZBTB25, GNPTAB,
KBTBD7, MYO3B, DCLRE1C, MIR1915HG, RBM23, STXBP4, TCEANC, BAP1, FAM124A, RHOXF2B, NEK5, CDKAL1, SRSF4, PLEKHA3, NOCT, SSH1, CCNL1, ABCD4, ZNF778, DNMT3A, METTL2A, THRB, PCDHGB6, SLC30A7, ZYG11A
